Organism: Schizosaccharomyces pombe
Source: PomBase single-locus phenotype annotations

Genes whose perturbation gives this phenotype (2):
- ppr10 (protein Ppr10): ppr10::KanMX6 (disruption, Null, quantitative PCR) PMID:27886462
- SPOM_SPAC12B10.01C (ubiquitin-protein ligase E3): hul6delta (deletion, transcript expression level) PMID:42489909

Phenotype: decreased level of generation of precursor metabolites and energy gene mRNA during vegetative growth
A cell phenotype observed in the vegetative growth phase of the life cycle in which the amount of one or more generation of precursor metabolites and energy RNAs measured in a cell is lower than normal (i.e. lower than observed in wild-type cells). Generation of precursor metabolites and energy RNAs are transcribed from genes whose products are involved in the formation of precursor metabolites and the liberation of energy from these substances.
Identifier: FYPO:0005826
Synonyms: decreased level of generation of precursor metabolites and energy gene RNA during vegetative growth; decreased level of generation of precursor metabolites and energy transcripts during vegetative growth; reduced level of generation of precursor metabolites and energy gene mRNA during vegetative growth
Parent terms: is a decreased RNA level during vegetative growth
